Organism: Caenorhabditis elegans
Source: Alliance of Genome Resources curated wild-type expression

Genes expressed here (14):
- lin-14 (Protein lin-14): (Nematoda Life Stage, immunohistochemistry) PMID:1916265; (Nematoda Life Stage, immunohistochemistry) PMID:2922060
- egl-5 (Homeobox protein egl-5): (Nematoda Life Stage, immunohistochemistry) PMID:10049576
- nhr-25 (Nuclear hormone receptor family member nhr-25): (Nematoda Life Stage, in situ reporter) PMID:15314147
- sur-2 (Mediator of RNA polymerase II transcription subunit 23): (Nematoda Life Stage, in situ reporter) PMID:7557379
- cki-1 (Cyclin-dependent kinase inhibitor 1): (Nematoda Life Stage, in situ reporter) PMID:17251264
- lin-12 (lin-12/Notch intracellular domain): (Nematoda Life Stage, in situ reporter) PMID:23305862
- eps-8 (SAM domain-containing protein;SH3 domain-containing protein): (Nematoda Life Stage, in situ reporter) PMID:16688213
- ceh-20 (Homeobox protein ceh-20): (Nematoda Life Stage, in situ reporter) PMID:15750187
- ddb-1 (DNA damage-binding protein 1): (Nematoda Life Stage, in situ reporter) PMID:17145765
- mig-5 (Segment polarity protein dishevelled homolog mig-5): (Nematoda Life Stage, in situ reporter) PMID:16899238
- ref-2 (Zinc finger transcription factor ref-2): (Nematoda Life Stage, immunohistochemistry) PMID:12091304
- mab-5 (Homeobox protein mab-5): (Nematoda Life Stage, immunohistochemistry) PMID:8103754
- mom-2 (Protein mom-2): (Nematoda Life Stage, in situ reporter) PMID:19154732
- ect-2 (Protein ECT2): (Nematoda Life Stage, in situ reporter) PMID:16170304

Structure: P12.p
descendent cell of P12, posterior
Identifier: WBbt:0006900
Parent terms: is a post-embryonic cell
